Organism: Caenorhabditis elegans
Source: WormEnrichr library GO Biological Process AutoRIF Predicted zscore
Set type: genes predicted for the term from their co-expression with genes already linked to it

Genes (200):
trcs-2, dscc-1, gln-6, mig-5, zipt-11, era-1, pos-1, mre-11, supr-1, C05C10.5, rad-51, chk-1, sur-6, cpb-3, tsp-12, tag-266, ran-1, egg-3, ari-1.4, unc-59, F23D12.2, cpsf-4, ZK829.9, gon-14, pal-1,
F48A11.4, zen-4, spat-1, mel-26, ced-4, inx-22, T12G3.6, efl-1, rpn-7, rcor-1, mbk-2, cyb-1, ced-2, puf-5, tres-1, puf-6, mbtr-1, glp-1, fem-2, pph-4.2, marc-3, F32D1.7, T13F2.6, C08F8.3, C50E3.5,
C25A11.2, skr-17, scc-1, snpc-1.2, aka-1, pdp-1, ing-3, cdc-25.1, sup-17, ced-9, F14H3.4, pqn-59, meg-2, F14H3.5, cpna-3, zif-1, air-1, tbp-1, orc-1, F26G5.1, vps-39, mex-5, bath-42, cdk-1, oops-1,
icp-1, rfc-3, F08F3.6, cdl-1, pak-2, lin-54, ZC53.1, wdr-4, ergo-1, sqv-5, T24D1.2, pqn-51, dnj-5, M01E5.3, pie-1, C49F5.6, W06B4.1, Y18D10A.11, meg-3, ent-5, lag-1, mcm-7, C42C1.8, mes-1, usip-1,
C02F5.13, picc-1, daf-18, fem-3, wdr-20, pigv-1, F26A1.1, gls-1, meg-4, W03C9.2, ekl-5, prom-1, F59E12.9, usp-46, cyk-4, Y50D4C.6, mes-4, fbxa-170, ccz-1, F41G3.6, K04G7.1, C04B4.2, jmjd-2, dvc-1, brf-1,
ztf-8, nyn-2, plk-1, npp-18, pup-2, wee-1.3, act-2, ubc-9, mina-1, pgm-3, F10E9.3, fsn-1, psf-3, deps-1, rnp-1, fbxa-215, F31B9.3, F07H5.10, mex-1, puf-7, W02D3.4, mig-32, mip-2, K09E3.7, D2030.8,
cyb-2.2, nasp-2, gld-3, F02E8.4, F54D10.5, mex-6, tdpt-1, gras-1, F14D7.2, F11A10.5, trcs-1, tbx-36, tcab-1, mei-1, meg-1, unc-71, R04D3.3, zyg-11, bath-41, set-14, gpd-1, aho-3, drsh-1, C50B6.3, spn-4,
orc-4, xpo-2, gex-5, ani-1, lsd-1, arle-14, sun-1, hil-4, evl-18, T09B9.1, num-1, dut-1, cks-1, jhdm-1, rif-1.1, unc-61, pig-1, mrg-1, hxk-1, swsn-7, cyb-2.1, wdr-5.3, gon-4, oma-2, sgo-1

Gene list: positive regulation of cellular protein localization (GO:1903829)
